Organism: Homo sapiens
Source: miEAA, miRTarBase mature

microRNAs (2):
- hsa-miR-9-5p
- hsa-miR-335-5p

microRNA set: CUEDC1
